Phenotype: tubulin-glutamic acid ligase activity
Species: Danio rerio
Database: ZFIN single-gene phenotypes, by affected structure or process
Description: Catalysis of the posttranslational transfer of one or more glutamate residues to the gamma-carboxyl group(s) of one or more specific glutamate residues on a tubulin molecule.
Identifier: GO:0070740
Synonyms: tubulin glutamylase activity; tubulin-glutamate ligase activity
Parent terms: is a protein-glutamic acid ligase activity
Aspect: molecular function

Genes whose perturbation gives this phenotype (2):
- cep41 (centrosomal protein 41): (disrupted) WT + MO1-cep41 ZDB-PUB-120117-22; (disrupted) s843Tg + MO1-cep41 ZDB-PUB-191231-25; (disrupted) cep41<skk1/skk1>; s843Tg ZDB-PUB-191231-25
- ttll6 (tubulin tyrosine ligase-like family, member 6): (disrupted) AB/TU + MO2-ttll6 ZDB-PUB-110131-16
